# Tarsal sclerosis

Organism: Homo sapiens
Source: Human Phenotype Ontology gene annotations

An elevation in bone density in one or more tarsal bones of the foot. Sclerosis is normally detected on a radiograph as an area of increased opacity.

Genes with this phenotype in their diseases (2):
- LEMD3 (LEM domain containing 3): Isolated osteopoikilosis (ORPHA:166119, occasional)
- NGLY1 (N-glycanase 1): Alacrimia-choreoathetosis-liver dysfunction syndrome (ORPHA:404454, occasional)

Further genes annotated to more specific terms (1):
EBP

Identifier: HP:0031051
Parent terms: is a Abnormal tarsal bone mineral density; is a Sclerosis of foot bone
Child terms with annotated genes: Tarsal stippling (1)
